Organism: Canis lupus familiaris
Source: Gene Ontology annotations
Aspect: molecular function
Evidence codes: IEA electronic annotation

Genes annotated directly (1):
- DUS3L: enables, IEA

GO term: mRNA dihydrouridine synthase activity
Catalysis of the reaction: mRNA-uracil + NAD(P)+ = mRNA-dihydrouridine + NAD(P)H+ + H+.
Identifier: GO:0106414
Parent terms: is a RNA dihydrouridine synthase activity
